# anterograde axonal transport

Organism: Canis lupus familiaris
Source: Gene Ontology annotations
Aspect: biological process
Evidence codes: IBA biological aspect of ancestor; IEA electronic annotation; ISS sequence or structural similarity

The directed movement of organelles or molecules along microtubules from the cell body toward the cell periphery in nerve cell axons.

Genes annotated directly (3):
- AP3B1 (adaptor related protein complex 3 subunit beta 1): involved in, IEA; ISS
- ARL8A (ARF like GTPase 8A): involved in, IBA; IEA
- ARL8B (ADP ribosylation factor like GTPase 8B): involved in, IBA; IEA

Genes annotated directly: involved in, IEA (12):
AP3B2, AP3M1, AP3M2, AP3S1, AP3S2, BLOC1S1, BLOC1S2, BLOC1S3, BLOC1S4, HAP1, MGARP, NEFL

Further genes annotated to more specific terms (7):
AP3D1, DTNBP1, HSPB1, KIF5B, TRAK1, TRAK2, TRIM46

Identifier: GO:0008089
Synonyms: anterograde axon cargo transport
Parent terms: is a axonal transport
Child terms with annotated genes: anterograde synaptic vesicle transport (13); anterograde axonal transport of mitochondrion (4); anterograde axonal protein transport (1)
